Organism: Homo sapiens
Source: Rat Genome Database Pathway Ontology annotations
Evidence codes: IEP expression pattern; ISO sequence orthology; TAS traceable author statement

Genes annotated directly (33):
- RGS4 (regulator of G protein signaling 4): IEP PMID:12239094
- AVPR1B (arginine vasopressin receptor 1B): TAS PMID:14624682; ISO PMID:19047484
- BDKRB2 (bradykinin receptor B2): TAS PMID:16177542
- DRD5 (dopamine receptor D5): TAS PMID:25671228
- ADRA1A (adrenoceptor alpha 1A): TAS PMID:11454900
- GHSR (growth hormone secretagogue receptor): TAS PMID:15788704
- GNA14 (G protein subunit alpha 14): TAS PMID:11395409; TAS PMID:23759942
- HCRTR1 (hypocretin receptor 1): ISO PMID:12890892
- ADRA1D (adrenoceptor alpha 1D): TAS PMID:11454900
- PLCB2 (phospholipase C beta 2): TAS PMID:11395409
- RGS5 (regulator of G protein signaling 5): TAS PMID:21393447
- LPAR1 (lysophosphatidic acid receptor 1): ISO PMID:16504475
- GNAQ (G protein subunit alpha q): TAS PMID:11395409; TAS PMID:14624682; TAS PMID:23759942; 1 more
- AVPR1A (arginine vasopressin receptor 1A): TAS PMID:14624682
- BDKRB1 (bradykinin receptor B1): TAS PMID:16177542
- DRD2 (dopamine receptor D2): TAS PMID:25671228
- CHRM5 (cholinergic receptor muscarinic 5): TAS PMID:23841840
- HCRTR2 (hypocretin receptor 2): ISO PMID:12890892
- PLCB1 (phospholipase C beta 1): TAS PMID:11395409
- OXTR (oxytocin receptor): TAS PMID:14624682
- PLCB3 (phospholipase C beta 3): TAS PMID:11395409
- CASR (calcium sensing receptor): ISO PMID:12239094; ISO PMID:22192592
- AGTR1 (angiotensin II receptor type 1): ISO PMID:12446719
- PTH1R (parathyroid hormone 1 receptor): TAS PMID:19395963; TAS PMID:21777186; ISO PMID:9054374
- DRD1 (dopamine receptor D1): TAS PMID:25671228
- CHRM1 (cholinergic receptor muscarinic 1): TAS PMID:23841840
- ADRA1B (adrenoceptor alpha 1B): TAS PMID:11454900
- PLCB4 (phospholipase C beta 4): TAS PMID:11395409
- LPAR3 (lysophosphatidic acid receptor 3): ISO PMID:16504475
- RGS2 (regulator of G protein signaling 2): IEP PMID:12239094; TAS PMID:12588881
- GNA15 (G protein subunit alpha 15): TAS PMID:11395409
- CHRM3 (cholinergic receptor muscarinic 3): TAS PMID:23841840
- GNA11 (G protein subunit alpha 11): TAS PMID:11395409; TAS PMID:14624682; TAS PMID:23759942

Pathway: G protein mediated signaling pathway via Galphaq family
Based on sequence similarity, the Galpha genes have been grouped into four classes. Exchange of GDP to GTP promoted through binding to receptors dissociates the heterotrimeric Galpha/beta/gamma complex. GTP-bound Galpha can then interact with downstream effectors. Lipid modification of Galpha regulates membrane localization and interactions with specific effectors.
Identifier: PW:0000229
Parent terms: is a heterotrimeric G protein mediated signaling pathway
